# GO0000038 very long chain fatty acid metabolic process

Organism: Homo sapiens
Source: miEAA, miRWalk GO mature

microRNAs (10):
hsa-miR-7-5p, hsa-miR-10a-5p, hsa-miR-92b-5p, hsa-miR-25-3p, hsa-miR-26b-5p, hsa-miR-615-3p, hsa-miR-22-3p, hsa-miR-335-5p, hsa-miR-877-3p, hsa-miR-17-5p
